Organism: Homo sapiens
Source: Orphanet rare diseases and associated genes

Associated genes (1):
- F5 (coagulation factor V): disease-causing germline mutation(s), PMID:33773040

Disease: Factor V Atlanta bleeding disorder
Identifier: ORPHA:600194
Parent terms: is a Factor V short isoforms-related bleeding disorder
